# GGAAGAA

Organism: Arabidopsis thaliana
Source: miEAA, miRBase Seed family mature

microRNAs (2):
ath-miR5020a, ath-miR5641
